Compound: CHRYSIN
Species: Homo sapiens
Database: DGIdb

Targets (15):
- CYP2C19 (cytochrome P450 family 2 subfamily C member 19): DTC
- ALDH1A1 (aldehyde dehydrogenase 1 family member A1): DTC
- CYP1A2 (cytochrome P450 family 1 subfamily A member 2): DTC
- NR3C1 (nuclear receptor subfamily 3 group C member 1): DTC
- CYBB (cytochrome b-245 beta chain): DTC
- CYP3A4 (cytochrome P450 family 3 subfamily A member 4): DTC
- AR (androgen receptor): DTC
- TYR (tyrosinase): DTC
- SMN1 (survival of motor neuron 1, telomeric): DTC
- CYP1A1 (cytochrome P450 family 1 subfamily A member 1): inhibitor; GuideToPharmacology
- CYP1B1 (cytochrome P450 family 1 subfamily B member 1): inhibitor; DTC, GuideToPharmacology
- HIF1A (hypoxia inducible factor 1 subunit alpha): DTC
- AHR (aryl hydrocarbon receptor): DTC
- NFE2L2 (NFE2 like bZIP transcription factor 2): DTC
- SMN2 (survival of motor neuron 2, centromeric): DTC
